Set: decreased circulating bicarbonate level
Species: Mus musculus (genes given as human orthologs)
Database: Harmonizome dataset MPO Gene-Phenotype Associations
Description: reduced concentration of inorganic salts that contain the -HCO3 radical in the circulation, which are an important factor in regulating the pH of the blood (Mammalian Phenotype Ontology, MP_0003017)
Link: http://www.informatics.jax.org/searches/Phat.cgi?id=MP:0003017
Set type: phenotype
Association: gene-phenotype associations from phenotyping studies of knockout mice
Measurement: association by various assays depending on phenotype

Genes (9):
SLC4A1 WWOX CA2 SLC4A5 SLC26A7 SLC4A4 WNK4 SLC9A8 ATP6V1B1
